Organism: Homo sapiens
Source: Enrichr library DisGeNET
Set type: genes associated with a disease
Resource: https://www.disgenet.org

Genes (36):
MGMT, MICB, BCL2, CCL2, CIP2A, IL10, IFNA13, AKTIP, IFNA1, MMP2, CADM1, CDKN2A, FHIT, CCND1, MMP1, PYCARD, TP53, CDC42, VIM, HLA-DRB1, UBE2B, PDXP, MTHFR, KLRK1, STS,
ST8SIA4, MTRR, DNMT1, GATA3, KLRC4-KLRK1, SULT1A1, ZNF582, TERC, IFNG, MSI1, HRAS

Gene set: Cervical intraepithelial neoplasia grade 1
